Disease: Fanconi anemia complementation group D1
Species: Mus musculus
Database: Rat Genome Database disease ontology annotations
Description: A Fanconi anemia that has material basis in homozygous or compound heterozygous mutation in the BRCA2 gene on chromosome 13q13.
Identifier: DOID:0111089
Synonyms: FAD1; FANCD1
Parent terms: is a autosomal recessive disease; is a Fanconi anemia
Evidence codes: IAGP association of genotype and phenotype; ISO sequence orthology

Genes annotated directly (1):
- Brca2 (breast cancer 2, early onset): IAGP from MouseDO; ISO from CTD; ISO from OMIM; 2 more
